Organism: Homo sapiens
Source: Enrichr library Jensen DISEASES
Set type: genes associated with a disease
Resource: http://diseases.jensenlab.org/

Genes (25):
- ANKRD12 (ankyrin repeat domain 12)
- APTX (aprataxin)
- ATP13A4 (ATPase 13A4)
- B3GALNT2 (beta-1,3-N-acetylgalactosaminyltransferase 2)
- CBS (cystathionine beta-synthase)
- CDH18 (cadherin 18)
- CRACR2A (calcium release activated channel regulator 2A)
- DRD5 (dopamine receptor D5)
- FOXP2 (forkhead box P2)
- GALT (galactose-1-phosphate uridylyltransferase)
- GRN (granulin precursor)
- KIAA0319 (KIAA0319)
- MAPT (microtubule associated protein tau)
- MECP2 (methyl-CpG binding protein 2)
- MIR4277 (microRNA 4277)
- NPHP1 (nephrocystin 1)
- PARP11 (poly(ADP-ribose) polymerase family member 11)
- PNKP (polynucleotide kinase 3'-phosphatase)
- PSEN1 (presenilin 1)
- RABL6 (RAB, member RAS oncogene family like 6)
- SETX (senataxin)
- TARDBP (TAR DNA binding protein)
- TSPAN9 (tetraspanin 9)
- ZGRF1 (zinc finger GRF-type containing 1)
- ZNF280D (zinc finger protein 280D)

Gene list: Apraxia
